microRNA set: GO0006612 protein targeting to membrane
Species: Mus musculus
Database: miEAA, miRWalk GO mature

microRNAs (2):
- mmu-miR-425-5p
- mmu-miR-7b-5p
